Organism: Caenorhabditis elegans
Source: WormEnrichr library GO Molecular Function 2018
Set type: genes annotated to a Gene Ontology molecular function

Genes (34):
C45E5.1, C52E4.7, cdc-14, cdc-25.1, cdc-25.3, cnep-1, dep-1, F02E9.7, F25B5.3, F58H1.3, fem-2, gob-1, ipp-5, lhpp-1, lpin-1, ocrl-1, pgam-5, pgph-1, pgph-2, pgph-3, plpp-1.1, plpp-1.2, plpp-1.3, plpr-1, pph-5,
R151.10, scpl-1, scpl-3, scpl-4, tax-6, tps-1, tps-2, Y10G11A.1, Y62E10A.13

Set: phosphatase activity (GO:0016791)
